# eyg-1 (Homeobox domain-containing protein)

Organism: Caenorhabditis elegans
Source: GTRD 18.06
Method: at least one ChIP-seq meta-cluster of the factor in the promoter, -1000 to +100 bp from the transcription start site

Bound genes (109):
21ur-13979, ajm-1, atx-2, B0334.12, bop-1, C04A11.t1, C04G6.12, C05D2.16, C05D2.17, C27H5.9, C28G1.2, C28G1.8, C28G1.9, C28G1.t1, C33G3.12, C33G3.t2, C37A2.t1, C41C4.11, C41C4.9, C46C2.8, C51F7.3, C51F7.4, C53C7.t1, C53C7.t2, chst-1,
copz-1, cyn-4, E03E2.t1, E04F6.6, ears-2, ecps-1, emb-1, F28H6.7, F28H6.9, F28H6.t1, F30H5.4, F36H1.17, F47E1.13, F47E1.t1, F56G4.6, H09I01.2, H09I01.4, hach-1, idhg-1, K01G5.10, K05C4.7, K06A4.13, K06A4.t1, K10D2.5, K12H4.5,
lev-9, M01F1.9, M106.6, mir-51, mlcd-1, mom-1, mrpl-23, mrpr-1, mrps-28, mtcu-2, nhr-255, nmad-1, npp-18, npp-6, pcrg-1, plrg-1, prp-19, R01H5.2, R01H5.t1, rpl-3, rpl-37A, rpr-1, sec-15, spcs-3, spd-5,
sre-23, T02E1.9, T06C12.16, T07H6.t2, T08B2.13, T08B2.t1, T21B4.18, T21B4.19, T21B4.t1, T27A3.12, T27A3.9, T28D6.10, T28D6.13, T28D6.15, tasp-1, twk-5, uncp-18, W01C9.6, W03C9.9, W05B2.8, wbp-4, Y38F2AR.14, Y43F8C.22, Y75B12B.11, Y75B12B.12,
ZC455.14, ZC455.t1, ZK265.10, ZK484.10, ZK484.9, ZK678.11, ZK678.t1, ZK994.7, ZK994.t2
